Set: Human rhinovirus QCE 3C
Species: Homo sapiens
Database: Enrichr library Virus-Host PPI P-HIPSTer 2020
Set type: human proteins that interact, or are predicted to interact, with a virus or viral protein
Resource: http://phipster.org/

Genes (40):
- APP (amyloid beta precursor protein)
- B2M (beta-2-microglobulin)
- BAG3 (BAG cochaperone 3)
- BRCA1 (BRCA1 DNA repair associated)
- CD8A (CD8 subunit alpha)
- CSK (C-terminal Src kinase)
- CUL4B (cullin 4B)
- DAAM1 (dishevelled associated activator of morphogenesis 1)
- DIAPH1 (diaphanous related formin 1)
- EGFR (epidermal growth factor receptor)
- ELAVL1 (ELAV like RNA binding protein 1)
- EP300 (EP300 lysine acetyltransferase)
- EVL (Enah/Vasp-like)
- EZR (ezrin)
- F2 (coagulation factor II, thrombin)
- FASLG (Fas ligand)
- FN1 (fibronectin 1)
- FYN (FYN proto-oncogene, Src family tyrosine kinase)
- GRB2 (growth factor receptor bound protein 2)
- HSPA4 (heat shock protein family A (Hsp70) member 4)
- ISG15 (ISG15 ubiquitin like modifier)
- ITGA4 (integrin subunit alpha 4)
- LILRB1 (leukocyte immunoglobulin like receptor B1)
- NCK1 (NCK adaptor protein 1)
- NEDD8 (NEDD8 ubiquitin like modifier)
- RAD23B (RAD23 nucleotide excision repair protein B)
- SIRT1 (sirtuin 1)
- SMAD2 (SMAD family member 2)
- SQSTM1 (sequestosome 1)
- SRC (SRC proto-oncogene, non-receptor tyrosine kinase)
- SRPK2 (SRSF protein kinase 2)
- STAT1 (signal transducer and activator of transcription 1)
- STAT3 (signal transducer and activator of transcription 3)
- TARS1 (threonyl-tRNA synthetase 1)
- TRIM28 (tripartite motif containing 28)
- UBC (ubiquitin C)
- UBD (ubiquitin like modifier D)
- VARS1 (valyl-tRNA synthetase 1)
- VCAM1 (vascular cell adhesion molecule 1)
- XPO1 (exportin 1)
